Organism: Rattus norvegicus
Source: Gene Ontology annotations
Aspect: molecular function
Evidence codes: IEA electronic annotation; ISO sequence orthology

Genes annotated directly (2):
- Aspscr1 (ASPSCR1 tether for SLC2A4, UBX domain containing): enables, IEA; ISO
- Prdm14 (PR/SET domain 14): enables, IEA; ISO

Further genes annotated to more specific terms (1):
Trmt112

GO term: methyltransferase regulator activity
Binds to and modulates the activity of a methyltransferase.
Identifier: GO:0141107
Parent terms: is a enzyme regulator activity
Child terms with annotated genes: tRNA methyltransferase activator activity (1)
